# MULTIPLE CONGENITAL ANOMALIES-NEURODEVELOPMENTAL SYNDROME, X-LINKED

Organism: Homo sapiens
Source: Rat Genome Database disease ontology annotations
Evidence codes: IAGP association of genotype and phenotype

An X-linked recessive congenital multisystemic disorder characterized by poor growth, global developmental delay with impaired intellectual development, and variable abnormalities of the cardiac, skeletal, and genitourinary systems. Pathogenetically, the disorder results from disrupted gene expression and signaling during embryogenesis, thus affecting multiple systems.

Genes annotated directly (1):
- OTUD5 (OTU deubiquitinase 5): IAGP from ClinVar; IAGP from OMIM; IAGP from ClinVar PMID:25741868; 1 more

Identifier: DOID:9009180
Synonyms: LINKage-specific deubiquitylation deficiency-induced Embryonic Defects; LINKED SYNDROME; MCAND; OTUD5-RELATED CONDITION
Parent terms: is a Neurodevelopmental Disorders; is a Multiple Abnormalities
